# smc-3 (Structural maintenance of chromosomes protein 3)

Organism: Caenorhabditis elegans
Source: ChIP-Atlas target genes
Method: ChIP-seq peaks within 1 kb of the transcription start site, averaged over public experiments; at most 1,000 genes are listed

Genes ranked by mean peak score (1000):
K08D8.6, K08D8.1, C26H9A.3, mog-4, Y51B9A.5, rpl-35, ZK1053.2, Y62E10A.3, lig-4, akap-17A, clk-2, C07H6.2, M02F4.2, Y80D4G.2, ZK1248.17, H41C03.3, rpl-15, K11H12.8, K11H12.1, ska-3, rps-12, rfc-4, eef-1A.1, clec-9, rpl-18A,
cyc-2.1, Y17G9B.5, rpl-3, tasp-1, rnf-113, K01G5.10, cdc-48.1, rps-3A, ifet-1, K08F11.1, frm-5.2, Y62H9A.7, F39E9.14, cnk-1, set-21, rpl-7A, wee-1.3, Y53C12A.6, Y53C12A.11, C06A1.6, cox-5A, ins-13, cmtr-1, srh-246, C53C11.4,
sco-1, C01F1.6, rps-28, Y41D4B.4, B0511.11, wrt-5, pcn-1, W04C9.4, C04A11.5, sre-47, egg-5, klp-6, spcs-3, K12H4.5, K12H4.3, rpa-2, rml-4, Y57G11C.8, sec-61.G, F32D8.7, F32D8.13, iff-2, F54C9.14, rpl-12, lin-54,
K12H4.6, eelo-2, tomm-20, prp-19, emb-1, K10D2.5, cct-8, Y55F3AR.2, set-16, drr-2, snr-4, F55C5.17, T07F10.3, wbp-4, F56G4.6, vps-39, tag-340, nhl-2, trf-2, rps-19, hsr-9, ttc-7, ddp-1, sri-5, rsr-1,
T13C5.6, C14F11.7, col-181, ets-5, ZC204.13, F25H9.7, ppcd-1, C04C11.25, Y56A3A.7, rps-15, F36A2.9, mrpl-28, col-85, tra-3, dld-1, nspg-9, puf-9, atat-2, pafo-1, C55A6.7, C55A6.11, cyn-10, phm-2, rps-20, ekl-4,
C04A2.15, eif-3.C, hsp-60, Y22D7AL.10, gcy-33, cpr-9, F10E9.7, F10E9.5, F10E9.4, smu-1, C01C4.3, C14A11.9, F08G2.5, vig-1, hsp-90, C47E8.4, C47E8.11, mppb-1, fem-3, rps-23, dpm-3, brc-1, sec-15, C28G1.2, W09C5.12,
tag-124, E02H1.1, wip-1, larp-1, top-2, npp-3, chmp-7, srpa-68, srh-16, mig-5, cct-1, cept-2, tag-65, ccz-1, W02D3.4, W02D3.13, F02C12.3, his-37, C50F4.6, T27A8.7, haf-9, lrpr-1, pdhk-2, T13G4.4, rps-27,
picd-1, F40E3.3, gmps-1, cap-2, mrck-1, twk-5, fbxa-75, ins-39, eef-1G, ctf-4, ahsa-1, C01G10.7, dnj-9, F59A6.11, C27C12.4, C27C12.1, fbxl-2, Y105E8A.14, nlp-4, F59C6.18, Y73B6BL.29, rpl-37A, bop-1, bag-1, rpl-11.2,
nasp-2, C50B6.3, ced-5, F01D4.5, ints-8, lam-1, W03F8.4, eel-1, Y47H10A.4, vps-22, C27F2.9, spn-4, spe-39, Y65A5A.2, nrde-2, atad-3, F17E5.2, ppm-1.A, fust-1, dhhc-4, ZK757.1, pinn-1, cpf-2, eif-3.B, rpb-11,
W01G7.4, wdr-83, hst-2, gst-27, gst-26, hat-1, M03C11.3, rae-1, rps-15A, polh-1, F48A11.4, pcyt-2.1, wdr-46, agt-2, F09E5.3, sor-3, pkhm-2, T27A3.8, B0284.3, mfsd-13.1, imb-1, serp-1.1, mec-6, tba-7, R11.4,
C49A9.10, rbd-1, T23F6.3, tim-1, Y75B8A.23, Y25C1A.8, fbxb-58, intk-1, ucr-2.2, lin-9, set-4, rocf-1, pqn-71, B0205.9, set-25, tba-1, cox-5B, vps-51, spcs-2, mrg-1, lin-35, unc-85, frm-7, sec-3, eef-2,
clsp-1, rpl-22, ify-1, H35B03.2, T24B8.7, F01F1.3, F01F1.15, F01F1.11, spas-1, sec-24.1, syx-5, F55A11.1, npp-8, malt-1, ceh-38, smr-1, gpap-1, scpr-1, spe-15, ubc-6, aka-1, ZK1321.4, epg-7, hex-3, fbxb-85,
tmie-1, C24H11.2, C24H11.1, czw-1, F20D12.12, C34C12.8, Y105C5A.1272, Y105C5A.1268, egl-17, Y94H6A.3, clc-23, plrg-1, Y8A9A.2, dbt-1, Y23H5B.3, rps-4, Y43B11AR.3, pqn-51, K11D12.14, kvs-3, mans-3, chst-1, C41C4.9, rsl-24D1, mek-5,
C37A2.8, pabp-2, marc-3, T02E1.2, vps-72, C17E4.11, F44E7.4, T10B5.3, egl-30, C53H9.4, nra-2, lin-53, rpn-3, hsp-110, T04D3.8, F35A5.8, dnsn-1, C24H12.4, npp-12, T23H2.3, F13H8.2, nas-10, unc-58, rbc-2, ndua-8,
Y54F10AM.15, hpr-17, F32A11.1, lron-10, hpr-9, ntl-11, rpl-38, rpl-14, rpt-2, aps-1, Y48C3A.20, swp-1, rpl-23, ZC506.1, eas-1, C36E6.2, bmy-1, F09E5.11, szy-20, C18E9.5, C14B9.3, mrps-7, Y57G11C.3, klp-18, cogc-2,
F55A11.6, wve-1, mif-3, R06C1.4, F13G3.10, thoc-7, rpl-29, B0513.4, rps-24, citk-1, mrpl-18, phka-1, mrps-16, ilcr-2, M04B2.7, pqn-80, mrpl-55, usp-4, nfm-1, anmt-2, wapl-1, htz-1, pash-1, M70.5, Y57G11C.1130,
tif-1A, cyc-1, ZK622.4, mpk-2, W04C9.6, W04C9.2, simr-1, C06A5.3, pcrg-1, E04F6.6, rps-16, mut-15, fib-1, fbxl-4, T07A9.14, T09F3.4, ruvb-2, T22D1.18, uggt-1, cox-6B, nduc-2, Y71H2AM.20, sas-5, piit-1, ajm-1,
twk-48, Y1A5A.1, C36E8.6, btf-1, wht-3, har-1, Y87G2A.18, Y87G2A.1, mrt-2, rpl-5, col-38, nhr-47, dnj-19, mcrs-1, gcn-1, atp-1, F09E5.8, F53A3.7, sre-23, hrpu-2, Y54G11A.2, rsp-4, ndx-6, let-630, hcp-6,
rpl-6, mrpl-12, Y39A1A.22, Y39A1A.21, Y39A1A.20, cye-1, cox-6A, C55C3.8, pdl-1, crh-1, dnj-13, cbp-1, F54D5.9, F26G1.1, rme-4, hyls-1, hpo-9, haf-3, F57A10.2, nhr-142, F44E7.9, vha-8, C17H12.2, nucb-1, Y57G11C.22,
dnj-11, F38A5.2, fbxa-90, efl-1, gly-5, ldp-1, pak-2, C45B11.9, C45B11.8, ztf-7, cnnm-2, R04E5.9, hsp-1, clec-196, attf-2, F09G2.2, C52G5.2, C45G9.2, C45G9.11, ran-5, R12C12.6, ubc-7, Y39B6A.43, smvt-1, sar-1,
supr-1, dnj-28, cav-2, micu-3, W01D2.3, mdt-19, apb-1, B0205.1, hmgs-1, F25B4.4, cdc-6, acin-1, F13A7.14, Y50D4C.5, rpl-28, mrpl-49, W05H12.4, C01A2.1, tre-1, dad-1, eef-1A.2, D2096.7, eef-1B.1, aco-2, sqd-1,
set-26, tsr-2, Y62F5A.12, asb-2, tag-267, tag-266, wshc-2, mpz-3, ppm-1.G, dagl-2, alh-11, T17H7.7, T26E3.4, wdr-5.3, mre-11, pdi-6, try-3, best-9, W02H5.2, W02H5.19, W02H5.11, pro-1, C27A2.12, T24D8.6, C53B4.3,
mrps-21, jmjd-1.2, F29B9.11, icd-2, thoc-5, atp-3, F27C1.2, atp-2, C34E10.12, C34E10.10, cct-5, atf-7, F25F2.1, trap-3, sec-61.B, zfyv-19, natc-1, dnj-22, cpsf-1, hsp-12.3, F38E11.9, mix-1, R06F6.12, ech-5, F56B3.11,
trm-1, ints-2, pph-4.1, Y75B8A.31, umps-1, epg-8, sdha-1, tos-1, srh-269, F02E9.5, swsn-3, W09G10.9, vps-37, dhs-8, vha-12, gcn-2, Y81G3A.1, R166.2, rpn-11, K07D4.2, atx-2, ecps-1, C46F11.4, pde-12, rab-7,
mex-1, W03C9.5, grl-26, vps-32.1, icd-1, C56C10.7, dos-1, ska-1, Y106G6H.16, nola-3, ubq-2, frg-1, ZK1010.2, rnf-121, C16C10.4, rpl-41.2, rpl-41.1, gnrr-1, ufd-3, C05C10.5, cpz-1, fau-1, rpl-39, C26F1.3, C35E7.9,
nhr-255, ndk-1, cert-1, cpt-2, C08F8.9, zip-4, nol-58, Y39E4B.6, pri-2, W02D9.2, snpc-3.4, T23G11.11, T23G11.1, hrpf-2, bli-6, misc-1, B0432.10, wrm-1, prp-8, edc-4, bath-42, snt-2, rps-29, ndab-2, mics-1,
lpd-9, erh-1, mev-1, ced-9, T07C4.12, eif-2Bbeta, Y47H9C.8, lin-46, R186.8, R186.3, ubr-4, trpp-9, ssb-1, ess-2, F42H10.2, rpl-36A, nuo-1, C09H10.4, Y41D4A.6, Y41D4A.4, rpl-9, lpd-7, cdk-11.2, seip-1, npp-18,
pen-2, T28D6.6, coa-3, F35D11.4, orc-1, dhs-11, imb-3, usp28, Y17G7B.18, glit-1, dnj-14, npp-14, cel-1, ima-2, smgl-2, Y37E11AM.2, chaf-2, Y71G12B.30, snx-17, mcm-3AP, rde-2, pfd-6, ubxn-2, tba-2, C47B2.2,
npp-19, txdc-9, popl-1, mrps-17, nbs-1, rab-18, par-2, nol-56, kbp-4, maa-1, C18D11.3, teg-1, mcm-10, sly-1, sip-1, col-71, Y49F6B.2, mrpl-20, T26G10.1, H05C05.2, C26B2.7, cyn-4, copz-1, tmem-107, rps-26,
rps-11, C55A6.10, C55A6.1, smo-1, K12C11.7, hsp-3, C15H9.5, rbg-2, T22C1.12, taf-12, Y53F4B.9, Y53F4B.11, cul-4, Y4C6B.3, ppat-1, K02C4.2, nmad-1, hach-1, rpl-35A, farl-11, idpp-15, ZC21.10, tmed-10, rpsa-1, rbg-3,
nduf-11, B0393.8, cdk-5, F36A2.7, smc-3, gly-9, rpl-13A, lias-1, mrps-28, col-185, ztf-3, nmt-1, Y41E3.13, hda-11, xpo-7, col-72, aat-3, lin-7, Y54G11A.9, Y54G11A.17, elof-1, F46H5.2, W02B3.3, snx-3, rad-54.L,
ash-2, nosr-1, smc-4, F35G12.7, rgs-8.2, sms-2, arr-1, sop-3, T26A8.4, pdtf-1, orc-5, cyb-1, mdt-6, cct-6, alh-9, Y57E12AL.6, Y57E12AL.1, spat-2, nduf-2.2, dlc-1, mecr-2, pole-3, cyn-1, wwp-1, C31E10.6,
C31E10.5, romo-1, sup-35, Y48A6C.4, rpl-21, C14B9.10, clh-5, T24H10.1, vps-4, dnj-10, C07H6.9, sap-140, pqn-59, nsf-1, adr-1, sucl-1, mdh-2, cct-7, T10B5.4, F20H11.4, pcaf-1, sftb-1, R10E4.1, F53F8.6, F53F8.5,
nhx-5, spd-5, npp-6, mom-1, lev-9, ttc-37, sas-4, F10E9.11, F10E9.10, Y55F3BR.6, mtm-3, spc-1, fipr-17, Y48A6B.3, mes-2, gldi-8, wshc-4, lem-2, mtss-1, mig-22, rict-1, gfm-1, lnkn-1, famh-136, hmg-6,
prel-3, pfd-1, F01G4.6, tag-72, C25A1.1, trap-2, ile-2, tbck-1, hrpa-1, fbxb-88, syf-3, unc-16, let-858, ZK1098.12, F27D4.7, F27D4.4, emr-1, mlcd-1, jtr-1, Y77E11A.7, madf-8, gsr-1, bet-2, cpn-3, syf-2,
K04G7.1, dnc-2, ZK795.3, ZK795.2, gna-1, srdf-3, B0024.11, cfim-2, sre-1, B0495.9, him-17, cgh-1, uri-1, mdt-18, crt-1, ZC412.5, ZC412.10, rpb-3, pas-4, usp-39, R04F11.5, R04F11.2, usp-48, F30A10.9, dpy-23,
cup-14, ndub-8, fld-1, dnj-29, ndua-2, cest-5.1, C01B10.9, san-1, ZC328.5, C01G10.9, C01G10.10, abhd-11.2, nsph-1.2, metl-1, ngat-1, rps-21, Y51H7BR.8, epn-1, zfp-3, ppfr-1, app-1, twf-2, rbm-25, W04D2.4, T28H10.1,
F12D9.2, npp-13, F44E5.4, asp-19, F07H5.13, ssup-72, nep-18, sluh-7, imp-2, enpl-1, hrpk-1, apa-2, str-52, srbc-20, exos-3, twk-10, lipl-4, B0464.6, pola-1, Y47D3A.1, tufm-2, exoc-7, mdf-2, ucr-2.1, nmat-1,
ZK829.7, klp-13, rsp-2, rsp-1, mbf-1, nse-4, ppm-2, lin-23, kle-2, C29E4.12, pfd-5, exos-9, taf-8, nlp-12, C16B8.3, spig-12, F31B12.3, cdk-7, fan-1, rgs-8.1, zip-2, slc-25A42, cfim-1, spig-18, rpn-13,
let-767, taf-7.2, clu-1, prp-40, hrpu-1, smg-8, snr-6, cap-1, Y49E10.16, D2024.5, D2024.4, snpn-1, C02B10.4, snrp-40.1, F08G12.3, ruvb-1, zfr-1, mdt-8, ears-2, uncp-18, rpl-13, K04F10.7, F10E7.5, tag-281, tag-280
